GO0003682 chromatin binding
Homo sapiens, miEAA, miRWalk GO mature

microRNAs (222):
hsa-miR-26b-5p, hsa-let-7i-5p, hsa-miR-29a-3p, hsa-miR-19a-3p, hsa-miR-18a-3p, hsa-miR-1260b, hsa-miR-15a-5p, hsa-miR-23b-3p, hsa-miR-1224-5p, hsa-miR-598-3p, hsa-miR-324-5p, hsa-miR-454-3p, hsa-miR-194-5p, hsa-miR-769-3p, hsa-miR-32-5p, hsa-miR-548b-3p, hsa-miR-20a-3p, hsa-miR-342-5p, hsa-miR-200b-3p, hsa-miR-378c, hsa-miR-25-3p, hsa-miR-612, hsa-miR-130b-3p, hsa-miR-485-5p, hsa-miR-361-5p,
hsa-miR-107, hsa-miR-106b-3p, hsa-miR-181d-5p, hsa-miR-455-3p, hsa-miR-199a-5p, hsa-miR-33a-5p, hsa-miR-1301-3p, hsa-miR-30d-5p, hsa-miR-522-3p, hsa-miR-146a-5p, hsa-miR-483-3p, hsa-miR-301a-3p, hsa-miR-505-3p, hsa-miR-7-5p, hsa-miR-708-5p, hsa-miR-342-3p, hsa-miR-192-5p, hsa-miR-331-3p, hsa-miR-27a-3p, hsa-miR-34b-5p, hsa-miR-19b-3p, hsa-miR-99a-5p, hsa-miR-29b-3p, hsa-miR-504-5p, hsa-miR-183-5p,
hsa-miR-340-5p, hsa-miR-331-5p, hsa-miR-185-5p, hsa-miR-30c-5p, hsa-miR-125a-5p, hsa-miR-196a-5p, hsa-miR-101-3p, hsa-miR-200a-3p, hsa-miR-424-5p, hsa-miR-877-5p, hsa-miR-369-5p, hsa-miR-9-5p, hsa-miR-608, hsa-miR-18b-5p, hsa-miR-140-5p, hsa-miR-605-5p, hsa-miR-501-5p, hsa-miR-2110, hsa-miR-339-5p, hsa-miR-551b-3p, hsa-miR-429, hsa-miR-1-3p, hsa-miR-9-3p, hsa-miR-1229-3p, hsa-miR-23a-3p,
hsa-miR-941, hsa-miR-27b-3p, hsa-miR-1260a, hsa-miR-10a-5p, hsa-miR-488-5p, hsa-miR-30e-5p, hsa-miR-559, hsa-miR-222-3p, hsa-miR-127-3p, hsa-let-7b-5p, hsa-miR-203a-3p, hsa-miR-137-3p, hsa-miR-365a-3p, hsa-miR-615-3p, hsa-miR-1285-3p, hsa-miR-374b-5p, hsa-miR-217-5p, hsa-let-7e, hsa-miR-324-3p, hsa-miR-103a-3p, hsa-miR-374a-5p, hsa-let-7e-5p, hsa-miR-340-3p, hsa-miR-22-5p, hsa-miR-106b-5p,
hsa-miR-149-5p, hsa-miR-182-5p, hsa-miR-574-3p, hsa-miR-17-5p, hsa-miR-93-3p, hsa-miR-130b-5p, hsa-miR-151a-3p, hsa-miR-125b-5p, hsa-miR-181c-5p, hsa-miR-31-3p, hsa-miR-197-3p, hsa-miR-198, hsa-miR-126-3p, hsa-miR-769-5p, hsa-miR-877-3p, hsa-miR-500a-3p, hsa-miR-181b-5p, hsa-miR-744-5p, hsa-miR-149-3p, hsa-miR-484, hsa-miR-935, hsa-miR-142-3p, hsa-miR-7-1-3p, hsa-miR-448, hsa-miR-30a-3p,
hsa-miR-375-3p, hsa-miR-150-5p, hsa-miR-1296-5p, hsa-miR-34b-3p, hsa-miR-100-5p, hsa-miR-760, hsa-miR-380-5p, hsa-miR-373-3p, hsa-miR-148b-3p, hsa-miR-193a-5p, hsa-miR-10b-5p, hsa-miR-130a-3p, hsa-miR-132-3p, hsa-miR-1250-5p, hsa-miR-30a-5p, hsa-miR-346, hsa-miR-92b-3p, hsa-miR-421, hsa-miR-29c-3p, hsa-miR-214-3p, hsa-miR-181a-5p, hsa-miR-204-5p, hsa-miR-1226-3p, hsa-miR-520h, hsa-miR-545-3p,
hsa-miR-125a-3p, hsa-miR-630, hsa-miR-224-5p, hsa-miR-21-5p, hsa-mir-31, hsa-miR-326, hsa-miR-191-5p, hsa-miR-22-3p, hsa-miR-20a-5p, hsa-miR-223-3p, hsa-miR-532-3p, hsa-let-7d-5p, hsa-miR-657, hsa-miR-15b-5p, hsa-miR-18a-5p, hsa-miR-16-5p, hsa-miR-302b-3p, hsa-miR-20b-5p, hsa-miR-548a-3p, hsa-miR-15a-3p, hsa-miR-98-5p, hsa-let-7a-5p, hsa-miR-93-5p, hsa-miR-186-5p, hsa-miR-221-3p,
hsa-miR-328-3p, hsa-miR-205-5p, hsa-miR-423-5p, hsa-miR-193b-3p, hsa-miR-34c-5p, hsa-miR-320a-3p, hsa-miR-141-3p, hsa-miR-24-3p, hsa-miR-335-5p, hsa-miR-138-5p, hsa-miR-940, hsa-miR-17-3p, hsa-miR-26a-5p, hsa-miR-124-3p, hsa-miR-425-3p, hsa-miR-122-5p, hsa-miR-128-3p, hsa-miR-34a-5p, hsa-miR-196b-5p, hsa-miR-589-3p, hsa-miR-200c-3p, hsa-miR-766-3p, hsa-miR-500a-5p, hsa-miR-30b-5p, hsa-miR-590-3p,
hsa-miR-505-5p, hsa-let-7f-5p, hsa-miR-153-3p, hsa-miR-1914-5p, hsa-let-7c-5p, hsa-miR-31-5p, hsa-miR-423-3p, hsa-miR-361-3p, hsa-miR-495-3p, hsa-miR-92a-3p, hsa-miR-155-5p, hsa-miR-125b-2-3p, hsa-miR-320b, hsa-miR-145-5p, hsa-miR-143-3p, hsa-miR-195-5p, hsa-miR-210-3p, hsa-miR-296-3p, hsa-miR-96-5p, hsa-miR-652-3p, hsa-miR-661, hsa-miR-215-5p
